# lymphangioleiomyomatosis

Organism: Caenorhabditis elegans
Source: Alliance of Genome Resources disease annotations
Evidence codes: IEA electronic annotation

A lung disease that is characterized by progressive cystic destruction of the lung and lymphatic abnormalities, frequently associated with renal angiomyolipomas.

Associated genes (17):
- acs-19 (Acetyl-coenzyme A synthetase): marker via orthology, IEA based on ACSS2 (Hsa)
- cpt-1 (carnitine O-palmitoyltransferase): marker via orthology, IEA based on CPT1A (Hsa)
- glna-1 (glutaminase): marker via orthology, IEA based on GLS (Hsa)
- glna-2 (Putative glutaminase 2;glutaminase): marker via orthology, IEA based on GLS (Hsa)
- glna-3 (Putative glutaminase 3): marker via orthology, IEA based on GLS (Hsa)
- gpd-1 (Glyceraldehyde-3-phosphate dehydrogenase 1): marker via orthology, IEA based on GAPDH (Hsa)
- gpd-2 (Glyceraldehyde-3-phosphate dehydrogenase 2): marker via orthology, IEA based on GAPDH (Hsa)
- gpd-3 (Glyceraldehyde-3-phosphate dehydrogenase 3): marker via orthology, IEA based on GAPDH (Hsa)
- gpd-4 (Glyceraldehyde-3-phosphate dehydrogenase 4): marker via orthology, IEA based on GAPDH (Hsa)
- K03B8.6 (uncharacterized protein): marker via orthology, IEA based on MMP9 (Hsa)
- mct-4 (MFS domain-containing protein;Major facilitator superfamily (MFS) profile domain-containing protein): marker via orthology, IEA based on SLC16A1 (Hsa)
- mct-5 (Major facilitator superfamily (MFS) profile domain-containing protein): marker via orthology, IEA based on SLC16A1 (Hsa)
- mct-6 (Major facilitator superfamily (MFS) profile domain-containing protein): marker via orthology, IEA based on SLC16A1 (Hsa)
- rict-1 (RICTOR_N domain-containing protein;Rapamycin-insensitive companion of mTOR domain-containing protein): marker via orthology, IEA based on RICTOR (Hsa)
- sta-1 (Signal transducer and activator of transcription 1): marker via orthology, IEA based on STAT1 (Hsa), STAT3 (Hsa)
- unc-120 (Serum response factor homolog): implicated via orthology, IEA based on SRF (Hsa)
- W03F9.4 (Choline/carnitine acyltransferase domain-containing protein): marker via orthology, IEA based on CPT1A (Hsa)

Identifier: DOID:3319
Synonyms: LAM; lung lymphangioleiomyomatosis; lymphangioleiomyomatoses; lymphangiomyomatoses; lymphangiomyomatosis; pulmonary lymphangioleiomyomatosis
Parent terms: is a perivascular epithelioid cell tumor; is a lung disease; is a Lymphangiomyoma
